Organism: Drosophila melanogaster
Source: FlyEnrichr library GO Biological Process GeneRIF Predicted zscore
Set type: genes predicted for the term from their co-expression with genes already linked to it

Genes (55):
Als2, Apc, babo, bel, Bruce, bun, C3G, cora, Csk, CycT, Dad, DIP2, Dys, enok, ex, fab1, garz, Hipk, Itpr, Kdm2, kst, kto, larp, Lasp, mask,
Mbs, mfrn, mop, msps, Nf1, PAPLA1, par-1, Patronin, PDZ-GEF, Pi3K68D, poe, pps, Ptp10D, raw, Rbcn-3A, RhoGEF2, rno, robo1, Sara, scrib, Sec16, shn, Sik3, Slik, Smurf,
Sos, spen, trr, tud, Vrp1

Gene list: renal water homeostasis (GO:0003091)
